Organism: Homo sapiens
Source: singleCellBase
Tissue: Brain

Markers, PMID 32961131 (1):
TUBB2B

Cell type: Unidentified/ low quality cell, Brain
Papers: Single-Cell Analyses Identify Brain Mural Cells Expressing CD19 as Potential Off-Tumor Targets for CAR-T Immunotherapies
